microRNA set: Tnrc6b
Species: Mus musculus
Database: miEAA, miRTarBase mature

microRNAs (39):
- mmu-miR-15a-5p
- mmu-miR-7b-5p
- mmu-miR-362-3p
- mmu-miR-466d-3p
- mmu-miR-466a-3p
- mmu-miR-669h-3p
- mmu-miR-297b-3p
- mmu-miR-466n-3p
- mmu-miR-30a-5p
- mmu-miR-5101
- mmu-miR-466e-3p
- mmu-miR-149-5p
- mmu-miR-669k-3p
- mmu-miR-466m-3p
- mmu-miR-30c-5p
- mmu-miR-466p-3p
- mmu-miR-1b-5p
- mmu-miR-466f-3p
- mmu-miR-329-3p
- mmu-miR-133b-3p
- mmu-miR-30d-5p
- mmu-miR-17-5p
- mmu-miR-467g
- mmu-miR-30b-5p
- mmu-miR-291b-3p
- mmu-miR-5116
- mmu-miR-136-5p
- mmu-miR-467f
- mmu-miR-34b-5p
- mmu-miR-466b-3p
- mmu-miR-466o-3p
- mmu-miR-30e-5p
- mmu-miR-133a-3p
- mmu-miR-448-3p
- mmu-miR-384-5p
- mmu-miR-19b-3p
- mmu-miR-466c-3p
- mmu-miR-669i
- mmu-miR-669j
